Disease: Ectopia Lentis
Species: Rattus norvegicus
Database: Rat Genome Database disease ontology annotations
Description: Congenital displacement of the lens resulting from defective zonule formation.
Identifier: DOID:9004201
Parent terms: is a lens subluxation; is a Eye Abnormalities
Child terms with annotated genes: Weill-Marchesani syndrome 2 (1); Schwartz-Jampel syndrome 1 (1); isolated ectopia lentis (2); ectopia lentis with ectopia of pupil (1); Ectopia Lentis, Spontaneous Filtering Blebs, and Craniofacial Dysmorphism (1); Craniosynostosis with Ectopia Lentis (1); Microspherophakia (3); Microspherophakia and/or Megalocornea, with Ectopia Lentis and with or without Secondary Glaucoma (1)
Evidence codes: ISO sequence orthology

Genes annotated directly (6):
- Sos1 (SOS Ras/Rac guanine nucleotide exchange factor 1): ISO from ClinVar PMID:17143285
- Ltbp2 (latent transforming growth factor beta binding protein 2): ISO PMID:33039488
- Fbn1 (fibrillin 1): ISO from ClinVar PMID:10533071; ISO PMID:15054843; ISO PMID:15733436; 6 more
- Asph (aspartate-beta-hydroxylase): ISO from ClinVar PMID:25741868
- Hspg2 (heparan sulfate proteoglycan 2): ISO from ClinVar PMID:25741868
- Lrp2 (LDL receptor related protein 2): ISO from ClinVar PMID:25741868

Further genes annotated to more specific terms (2):
Adamts17, Adamtsl4
